Set: cellular response to transforming growth factor beta stimulus (GO:0071560)
Species: Caenorhabditis elegans
Database: WormEnrichr library GO Biological Process 2018
Set type: genes annotated to a Gene Ontology biological process

Genes (11):
daf-1, daf-4, daf-5, daf-7, dbl-1, kin-29, mab-31, obr-3, sma-10, sma-6, sma-9
